Organism: Homo sapiens
Source: Alliance of Genome Resources disease annotations
Evidence codes: IEP expression pattern

Associated genes (4):
- FGFR3 (fibroblast growth factor receptor 3): marker, IEP PMID:30061236
- MIR155 (microRNA 155): marker, IEP PMID:30617160
- MIR491 (microRNA 491): marker, IEP PMID:25749387
- RICTOR (RPTOR independent companion of MTOR complex 2): marker, IEP PMID:25749387

Further genes annotated to more specific terms (45):
- ADA (adenosine deaminase)
- ADIPOQ (adiponectin, C1Q and collagen domain containing)
- BCL2 (BCL2 apoptosis regulator)
- BIRC2 (baculoviral IAP repeat containing 2)
- BRINP3 (BMP/retinoic acid inducible neural specific 3)
- BUB1B (BUB1 mitotic checkpoint serine/threonine kinase B)
- CAV2 (caveolin 2)
- CCND1 (cyclin D1)
- CDKN1A (cyclin dependent kinase inhibitor 1A)
- ERBB3 (erb-b2 receptor tyrosine kinase 3)
- ERBB4 (erb-b2 receptor tyrosine kinase 4)
- FANCB (FA complementation group B)
- FANCC (FA complementation group C)
- FANCF (FA complementation group F)
- FANCG (FA complementation group G)
- FANCI (FA complementation group I)
- FANCL (FA complementation group L)
- FANCM (FA complementation group M)
- FOS (Fos proto-oncogene, AP-1 transcription factor subunit)
- FOSB (FosB proto-oncogene, AP-1 transcription factor subunit)
- FOSL1 (FOS like 1, AP-1 transcription factor subunit)
- FOSL2 (FOS like 2, AP-1 transcription factor subunit)
- FUBP1 (far upstream element binding protein 1)
- GJA1 (gap junction protein alpha 1)
- HGF (hepatocyte growth factor)
- IFNG (interferon gamma)
- IL10 (interleukin 10)
- IL2 (interleukin 2)
- IL33 (interleukin 33)
- IL33R (interleukin 33 receptor)
- JAK3 (Janus kinase 3)
- JUN (Jun proto-oncogene, AP-1 transcription factor subunit)
- JUNB (JunB proto-oncogene, AP-1 transcription factor subunit)
- JUND (JunD proto-oncogene, AP-1 transcription factor subunit)
- MAP2K4 (mitogen-activated protein kinase kinase 4)
- MET (MET proto-oncogene, receptor tyrosine kinase)
- MMP9 (matrix metallopeptidase 9)
- MTUS1 (microtubule associated scaffold protein 1)
- SLC1A5 (solute carrier family 1 member 5)
- SLC3A2 (solute carrier family 3 member 2)
- SLC7A11 (solute carrier family 7 member 11)
- SLC7A5 (solute carrier family 7 member 5)
- SOX2 (SRY-box transcription factor 2)
- TP53 (tumor protein p53)
- WDPCP (WD repeat containing planar cell polarity effector)

Disease: Tongue Neoplasms
Tumors or cancer of the TONGUE.
Identifier: DOID:9005873
Synonyms: tongue neoplasm; tongue neoplasms
Parent terms: is a tongue disease; is a Mouth Neoplasms
Child terms with annotated genes: congenital heart defects, hamartomas of tongue, and polysyndactyly (1); tongue cancer (44)
